# Squamous cell carcinoma of skin

Organism: Homo sapiens
Source: DisGeNET, all sources
Class: Neoplastic Process

Score 0.1 to 0.3 (46):
BRAF, CDKN2A, FYN, TP53, HRAS, COL7A1, TERT, KNSTRN, AHR, MC1R, OCA2, RSPO1, CYP21A2, DDB2, EGFR, ERBB2, ERCC2, ERCC3, ERCC4, ERCC5, GJB2, IRF3, IRF4, KRT5, KRT14,
LAMA3, LAMB3, LAMC2, LMNA, LPP, MMP1, PIK3CA, RAC1, TERC, TRPS1, TYR, XPC, WHR1, SEC16A, GJB6, RALY, TINF2, CD274, SLC45A2, CRNKL1, BCL2L12

Score below 0.1, mostly text-mined (412):
PIK3CB PIK3CD PIK3CG FUT1 CD44 EPHB2 KRT7 MYC PTGS2 STAT3 TAL1 SCLY CCND1 BCL2 MT-CO2 NOTCH1 VEGFA GRHL3 MTCO2P12 AKT1 INPP5A MAPK1 PTEN RARRES2 SOX2
TNF TSPAN1 YAP1 TMC8 MIR20A MIR21 H3P10 ATF3 CAMP MS4A1 CD68 CDH13 COL17A1 CTNNB1 EGF EIF4E CTTN EPHA1 FGFR2 FOXE1 HOXA9 HOXB7 IGFBP3 IL10 KRT16
MMP9 MMP13 CD200 MTHFR YBX1 POLH PPARG RELA S100A8 SLC6A2 SRC TGFB1 VIM LGR5 SLC6A5 KLF4 NET1 TMC6 SIRT1 CABIN1 IL22 KRT20 PRPF38B ACKR3 LINC00319
PICSAR MIR186 MIR203A MIR205 MIR30A MIR31 MIR135B MIR361 MIR497 ADRA1A ADRA2B AGER AGRP APAF1 XIAP APRT FAS AQP3 AR BAX CFB BRS3 C3 RUNX1 CDC20
CDC25A CDH1 CDK6 CDK9 CDKN2B CHI3L1 CKS1B CCR5 CLDN7 CREBBP CRIP2 CRMP1 CSHL1 CCN2 CTLA4 CTNNA1 CYP3A4 CD55 DAPK1 GADD45A DEFB4A TIMM8A DLX3 HBEGF EDNRA
EGR3 EIF4G2 ERCC1 ESR1 ESR2 ESRRA EZH2 PTK2B FAP EFEMP1 FGF10 FHL1 FOXG1 FOXC2 FN1 GABPA GLB1 GNA12 CMKLR2 GPER1 GPR42 GRN NR3C1 HIF1A HLA-DQA1
HLA-DRB1 HMGB1 HSD11B2 HSF1 TNC IFI27 RBPJ IL1B IL6 ITGB1 STT3A IVL JAK1 KLKB1 KPNA4 KRAS KRT8 KRT17 KTN1 LAMC1 LIMK1 SMAD2 SMAD4 MAGEA12 MAL
MCL1 MCM2 MAP3K4 MFAP1 MLH1 MAP3K9 MMP7 MSH2 MSMB MST1 MMUT NCAM1 NEDD8 NFE2L2 NOS2 NOTCH2 ODC1 OSM CLDN11 OVOL1 PEBP1 PCSK6 PRKN PCBP1 CDK16
PDCD1 PDK1 SERPINB9 PIN1 PLAT PLK1 POU5F1 PPARD MAPK3 MAPK8 MAP2K7 PSMD2 PSMD9 PTCH1 PTGDS PTPRD RAF1 RASA1 OPN1LW REN RET RNF2 RPE65 S100A4 S100A7
S100A9 SERPINB3 SERPINB4 CCL8 SDC1 SDC2 CXCL12 SFRP1 SFRP5 ST3GAL1 SLC2A1 SOAT1 SOX4 SPRR1A SSTR4 STAT1 STAT2 SYT1 TCF7L2 ZEB1 PPP1R11 TGFBR1 TGFBR2 THBS1 TLR4
TP73 CRISP2 TRAF6 USF1 UTRN UVRAG VCP VEGFC EZR VSNL1 NSD2 WNT1 XRCC1 TFEB SEM1 TAF15 MLRL DENR TP63 AKR1C3 BECN1 TNFSF12 HDAC3 HERC2 KYNU
CCRL2 ARTN CLDN1 USP8 LPAR2 SLIT2 AIM2 ISG15 HDAC9 RHOBTB1 DNM1L EFS DLC1 CFDP1 ZNRD2 CXCL13 TRIM16 PDPN IGF2BP1 CXCR6 DCTN6 POLQ FAM114A2 PPP1R13L PPARGC1A
CKAP4 WWP1 LZTS1 PRAF2 NLRP1 ZHX2 TRIM32 CYFIP1 SF3B1 BRD4 SMUG1 DAPK2 SMPX CADM1 SIN3A HPLH1 HPGDS SLCO1B3 CLEC2D G0S2 GEMIN4 TMED7 NDUFA13 RMDN1 TNFRSF12A
SIRT6 RAB23 WWOX RIPK4 RETREG1 DEF8 RMDN3 MRGBP ZNF654 SYBU NBPF1 POLR3E PAG1 ERBIN PARD3 METTL3 SPHK2 PCBP4 RAB25 ZMIZ1 AICDA ANKRD36B OVOL2 LGR6 GORASP1
WNK1 CARD14 MAPKAP1 TIPE2 UBA5 PDCD1LG2 CD276 SRCIN1 TXNDC5 TCF7L1 ARHGAP24 TMPRSS13 CARD11 SPZ1 LMLN TP53RK NLRP3 CEP20 RBM45 CD200R1 KRT72 RMDN2 PRSS55 TINCR CAVIN1
DPH3 TICAM2 MALAT1 MIR142 MIR143 MIR148A MIR154 MIR181A2 MIR204 MIR217 MIR221 MIR34A MIR17HG TNFSF12-TNFSF13 MIR326 MIR346 MIR424 MIR490 MIR506 POU5F1P3 POU5F1P4 LINC00520 MIR766 HOTAIR DEFB4B
MIR1247 MIR1207 MIR1238 MIR664A TMED7-TICAM2 MIR1193 MIR3619 LINC00963 OCLN LINC01048 LOC110806263 H3P23

UMLS: C0553723
